Adenosine triphosphate
Homo sapiens, Harmonizome dataset HMDB Metabolites of Enzymes

Link: http://www.hmdb.ca/metabolites/HMDB00538
Set type: metabolite
Association: protein-metabolite associations by manual literature curation
Measurement: association by literature curation

Genes (1017):
AACS, AAK1, AARS1, AARS2, AASDH, AASDHPPT, ABCC8, ABCF1, ABL1, ABL2, ACACA, ACACB, ACLY, ACSBG1, ACSBG2, ACSL1, ACSL3, ACSL4, ACSL5, ACSL6, ACSM1, ACSM2A, ACSM2B, ACSM3, ACSM4,
ACSM5, ACSM6, ACSS1, ACSS2, ACSS3, ACVR1, ACVR1B, ACVR1C, ACVR2A, ACVR2B, ACVRL1, ADCY1, ADCY10, ADCY2, ADCY3, ADCY4, ADCY5, ADCY6, ADCY7, ADCY8, ADCY9, ADK, AK1, AK2, AK4,
AK5, AK7, AK8, AKT1, AKT2, AKT3, ALDH18A1, ALDH7A1, ALK, AMFR, AMHR2, ARAF, ASCC3, ASNS, ASS1, ATAD1, ATAD2, ATM, ATP10A, ATP10D, ATP11A, ATP11B, ATP11C, ATP12A, ATP13A1,
ATP13A2, ATP13A3, ATP13A4, ATP13A5, ATP1A1, ATP1A2, ATP1A3, ATP1A4, ATP1B1, ATP1B2, ATP1B3, ATP1B4, ATP2A3, ATP2B1, ATP2B2, ATP2B3, ATP2B4, ATP2C1, ATP4A, ATP4B, ATP5F1A, ATP5F1B, ATP5F1C, ATP5F1D, ATP5F1E,
ATP5MC1, ATP5MC3, ATP5ME, ATP5MF, ATP5PB, ATP5PD, ATP5PF, ATP5PO, ATP6AP1, ATP6V0A2, ATP6V0A4, ATP6V0C, ATP6V0D1, ATP6V0D2, ATP6V0E1, ATP6V0E2, ATP6V1A, ATP6V1B1, ATP6V1B2, ATP6V1C1, ATP6V1C2, ATP6V1D, ATP6V1E1, ATP6V1E2, ATP6V1F,
ATP6V1G1, ATP6V1G2, ATP6V1G3, ATP6V1H, ATP7A, ATP7B, ATP8A1, ATP8B1, ATP8B2, ATP8B3, ATP8B4, ATP9A, ATP9B, ATR, ATRX, AURKA, AURKB, AURKC, AXL, BCKDK, BCR, BIRC6, BLK, BLM, BMP2K,
BMPR1A, BMPR1B, BMPR2, BMX, BRAF, BRIP1, BRSK1, BRSK2, BTK, BUB1, BUB1B, CAD, CAMK1, CAMK1D, CAMK1G, CAMK2B, CAMK2D, CAMK4, CAMKK1, CAMKK2, CANT1, CARNS1, CARS1, CARS2, CASK,
CBL, CBLC, CCNB1IP1, CDC34, CDC42BPG, CDC7, CDK10, CDK11A, CDK11B, CDK12, CDK13, CDK14, CDK17, CDK18, CDK19, CDK20, CDK3, CDK4, CDK5, CDK6, CDK7, CDK8, CDK9, CDKL1, CDKL2,
CDKL3, CDKL4, CDKL5, CERK, CFTR, CGAS, CHD1, CHD1L, CHD2, CHD3, CHD4, CHD5, CHD6, CHD7, CHD8, CHD9, CHEK1, CHEK2, CHFR, CHKA, CHKB, CHUK, CILK1, CIT, CKB,
CKM, CKMT1A, CKMT2, CLK1, CLK2, CLK4, CMPK1, CMPK2, CNOT4, COASY, COP1, CPS1, CSF1R, CSNK1A1, CSNK1D, CSNK1E, CSNK1G2, CSNK1G3, CSNK2A1, CSNK2A2, CSNK2B, CTPS1, CTPS2, DAPK2, DAPK3,
DARS1, DARS2, DCK, DCLK2, DDR1, DDR2, DDX1, DDX10, DDX11, DDX11L8, DDX12P, DDX17, DDX18, DDX19A, DDX19B, DDX20, DDX21, DDX23, DDX24, DDX25, DDX27, DDX28, DDX31, DDX39A, DDX39B,
DDX3X, DDX3Y, DDX4, DDX41, DDX42, DDX43, DDX46, DDX47, DDX49, DDX5, DDX50, DDX51, DDX52, DDX53, DDX54, DDX55, DDX56, DDX59, DDX6, DDX60, DDX60L, DGKA, DGKB, DGKD, DGKE,
DGKH, DGKI, DGKQ, DGKZ, DGUOK, DHX15, DHX16, DHX29, DHX30, DHX32, DHX33, DHX34, DHX35, DHX36, DHX37, DHX38, DHX40, DHX57, DHX58, DHX8, DHX9, DMPK, DNA2, DPH6, DQX1,
DSTYK, DTYMK, DYRK1A, DYRK1B, DYRK2, DYRK3, DYRK4, DZIP3, EARS2, EGFR, EIF2AK1, EIF2AK2, EIF2AK3, EIF2AK4, EIF4A1, EIF4A2, EIF4A3, ENTPD1, ENTPD2, ENTPD3, ENTPD8, EPHA1, EPHA10, EPHA2, EPHA3,
EPHA4, EPHA5, EPHA7, EPHA8, EPHB1, EPHB2, EPHB3, EPHB4, EPHB6, EPRS1, ERBB2, ERBB3, ERBB4, ERCC2, ERCC3, ERCC6L, ERN1, ERN2, ETNK1, ETNK2, FAM20B, FANCL, FANCM, FARS2, FARSA,
FARSB, FBH1, FCSK, FER, FES, FGFR2, FGFR3, FGFR4, FGR, FICD, FIGNL1, FLAD1, FLT1, FLT3, FLT4, FPGS, FRK, FYN, G3BP1, GAK, GALK1, GALK2, GARS1, GART, GATB,
GATC, GCK, GCLC, GK, GK2, GK3, GK5, GLUL, GLYCTK, GMPS, GNE, GPHN, GRK1, GRK2, GRK3, GRK7, GSK3A, GSK3B, GSS, GTF2F2, GUK1, HARS1, HARS2, HCK, HELB,
HELQ, HERC1, HERC2, HFM1, HIBCH, HIPK1, HIPK2, HIPK3, HK1, HK2, HK3, HKDC1, HLCS, HSPA1A, HUNK, HUWE1, IARS1, IARS2, IDNK, IFIH1, IGF1R, IGHMBP2, IKBKB, IKBKE, ILK,
INO80, INSR, INSRR, IP6K1, IP6K3, IPMK, IPPK, IRAK1, IRAK2, IRAK3, IRAK4, ITK, ITPA, ITPK1, ITPKA, ITPKB, ITPKC, JAK1, JAK2, JAK3, KARS1, KATNA1, KATNAL1, KATNAL2, KCNJ11,
KDR, KHK, KIFC1, KIT, LARS1, LARS2, LATS1, LATS2, LCK, LIG1, LIG3, LIG4, LIMK1, LIMK2, LMTK2, LNX1, LRRK1, LRRK2, LRSAM1, LYN, MAK, MAP2K1, MAP2K2, MAP2K3, MAP2K4,
MAP2K5, MAP2K7, MAP3K1, MAP3K10, MAP3K11, MAP3K12, MAP3K13, MAP3K14, MAP3K2, MAP3K20, MAP3K3, MAP3K4, MAP3K5, MAP3K6, MAP3K7, MAP3K9, MAP4K2, MAP4K3, MAP4K4, MAP4K5, MAPK1, MAPK10, MAPK11, MAPK12, MAPK13,
MAPK14, MAPK15, MAPK3, MAPK4, MAPK6, MAPK7, MAPK8, MAPK9, MAPKAPK2, MAPKAPK3, MAPKAPK5, MARCHF1, MARCHF10, MARCHF2, MARCHF3, MARCHF4, MARCHF5, MARCHF6, MARCHF7, MARCHF8, MARCHF9, MARK1, MARK2, MARK3, MARK4,
MARS1, MARS2, MAST1, MAST2, MAST3, MAST4, MASTL, MAT1A, MAT2A, MAT2B, MCCC1, MCCC2, MCM2, MCM3, MCM4, MCM5, MCM6, MCM7, MCM8, MCM9, MDM2, MELK, MERTK, MET, MGRN1,
MIB1, MID1, MINK1, MKNK1, MKNK2, MLKL, MMAB, MOCS3, MOS, MOV10, MOV10L1, MST1R, MTHFD1, MTHFD1L, MTHFD2, MTHFS, MTPAP, MTREX, MUSK, MVD, MVK, MYCBP2, MYLIP, MYLK, MYLK2,
MYLK3, MYLK4, MYO3A, MYO3B, NADK, NADK2, NADSYN1, NAGK, NARS1, NARS2, NAV2, NAXD, NEDD4, NEDD4L, NEK1, NEK11, NEK2, NEK3, NEK4, NEK5, NEK6, NEK7, NEK8, NEK9, NME1,
NME2, NME2P1, NME3, NME4, NME5, NME6, NME7, NMNAT1, NMNAT2, NMNAT3, NMRK1, NMRK2, NRF1, NSF, NTPCR, NTRK2, NTRK3, NUAK1, NUAK2, NUDT2, OLA1, OPLAH, OXSR1, PAICS, PAK1,
PAK4, PANK1, PANK2, PANK3, PANK4, PAPOLA, PAPOLB, PAPOLG, PAPSS1, PAPSS2, PARS2, PASK, PBK, PC, PCCA, PCCB, PDGFRA, PDGFRB, PDK1, PDK3, PDK4, PDPK1, PDXK, PFAS, PFKFB1,
PFKFB2, PFKFB3, PFKFB4, PFKL, PFKM, PFKP, PGK1, PGK2, PHKG1, PHKG2, PI4KA, PI4KB, PIF1, PIK3C2A, PIK3C2B, PIK3C2G, PIK3C3, PIK3CA, PIK3CB, PIK3CD, PIK3CG, PIK3R4, PIKFYVE, PIM1, PIM2,
PIM3, PINK1, PIP4K2A, PIP4K2B, PIP4K2C, PIP5K1C, PJA1, PKLR, PKM, PKMYT1, PKN1, PKN2, PKN3, PLK1, PLK2, PLK3, PLK4, PMVK, PNKP, POLR1A, POLR1B, POLR1C, POLR1D, POLR1E, POLR1F,
POLR1H, POLR2A, POLR2B, POLR2C, POLR2D, POLR2E, POLR2F, POLR2G, POLR2H, POLR2I, POLR2J, POLR2J2, POLR2K, POLR2L, POLR3A, POLR3B, POLR3C, POLR3D, POLR3E, POLR3F, POLR3G, POLR3GL, POLR3H, POLR3K, POLRMT,
PON3, PPCS, PPIP5K1, PPIP5K2, PRKAA1, PRKAA2, PRKACA, PRKACB, PRKACG, PRKCA, PRKCB, PRKCD, PRKCE, PRKCG, PRKCH, PRKCI, PRKCQ, PRKCZ, PRKD1, PRKD2, PRKD3, PRKDC, PRKG1, PRKG2, PRKX,
PRKY, PRP4K, PRPF19, PRPF4, PRPS1, PRPS1L1, PRPS2, PSKH1, PSKH2, PTK2, PTK2B, PTK6, PTK7, QARS, QRSL1, RAD18, RAD54L2, RAF1, RARS1, RARS2, RBKS, RECQL, RECQL4, RECQL5, RENBP,
RET, RFK, RFWD3, RIGI, RIMKLA, RIMKLB, RIOK1, RIOK2, RIPK1, RIPK2, RIPK3, RIPK4, RNF128, RNF138, RNF144B, RNF2, RNF20, RNF5, RNF8, ROCK1, ROCK2, ROR1, ROR2, ROS1, RPS6KA1,
RPS6KA3, RPS6KA4, RPS6KA5, RPS6KA6, RPS6KB1, RPS6KB2, RRM1, RRM2, RRM2B, RTCA, RTCB, RTEL1, RUVBL1, RUVBL2, RYK, SAE1, SARS1, SARS2, SBK1, SEPHS1, SEPHS2, SGK1, SGK2, SHPK, SIAH1,
SIAH2, SLC27A2, SLC27A5, SLK, SMARCAD1, SMURF1, SMURF2, SNRK, SNRNP200, SPAST, SPHK1, SPHK2, SRC, SRMS, SRPK1, SRPK2, SRPK3, STK10, STK11, STK16, STK17A, STK17B, STK24, STK26, STK32A,
STK32B, STK32C, STK35, STK36, STK38, STK38L, STK39, STK4, STUB1, STYK1, SUCLA2, SUCLG1, SUPV3L1, SYVN1, TAF9, TAOK1, TAOK2, TAOK3, TAP1, TAP2, TARS1, TARS2, TARS3, TCIRG1, TDRD9,
TEC, TENT2, TESK1, TGFBR1, TGFBR2, THG1L, TIE1, TK1, TK2, TKFC, TLK2, TNIK, TNK1, TNK2, TOPORS, TP53RK, TPK1, TRIM11, TRIM25, TRIM32, TRIM33, TRIM5, TRIM63, TRIP12, TRNT1,
TRPM6, TRPM7, TSSK2, TSSK3, TSSK4, TSSK6, TTBK1, TTBK2, TTL, TUT1, TWNK, TXK, TYK2, TYRO3, UBA1, UBA2, UBA6, UBA7, UBE2A, UBE2B, UBE2C, UBE2D1, UBE2D2, UBE2D3, UBE2D4,
UBE2E1, UBE2E2, UBE2E3, UBE2F, UBE2G1, UBE2G2, UBE2H, UBE2I, UBE2J1, UBE2J2, UBE2K, UBE2L3, UBE2L6, UBE2M, UBE2N, UBE2NL, UBE2O, UBE2Q1, UBE2Q2, UBE2QL1, UBE2R2, UBE2S, UBE2T, UBE2U, UBE2W,
UBE2Z, UBE3A, UBE3B, UBE3C, UBE4A, UBE4B, UBR1, UBR2, UBR4, UBR5, UCK1, UCK2, UCKL1, UHRF1, ULK1, ULK2, ULK3, VARS1, VARS2, VCP, VPS4A, VPS4B, VRK1, VRK2, VRK3,
WARS1, WARS2, WEE1, WNK1, WNK2, WNK3, WNK4, WRN, WWP2, XYLB, YARS1, YARS2, YES1, YTHDC2, ZAP70, ZNRF1, ZNRF2
